Organism: Homo sapiens
Source: DisGeNET, curated associations
Class: Neoplastic Process

Associated genes (8):
- KITLG (KIT ligand): score 0.41; CTD; 2 papers
- DMRT1 (doublesex and mab-3 related transcription factor 1): score 0.40; CTD; 1 papers
- ATF7IP (activating transcription factor 7 interacting protein): score 0.40; CTD; 1 papers
- ERCC1 (ERCC excision repair 1, endonuclease non-catalytic subunit): score 0.32; CTD; 1 papers
- STK11 (serine/threonine kinase 11): score 0.32; CGI; 0 papers
- ERCC4 (ERCC excision repair 4, endonuclease catalytic subunit): score 0.31; CTD; 1 papers
- KIT (KIT proto-oncogene, receptor tyrosine kinase): score 0.30; UNIPROT; 0 papers
- BAP1 (BRCA1 associated deubiquitinase 1): score 0.30; CTD; 1 papers

Disease: Testicular Neoplasms
UMLS: C0039590
